Phenotype: RNA accumulation: increased (4,7-diphenyl-1,10-phenanthroline 4',4''-disulfonate)
Species: Saccharomyces cerevisiae S288C
Database: Saccharomyces Genome Database phenotype annotations
Parent terms: is a RNA accumulation: increased

Genes whose perturbation gives this phenotype (4):
- GCN5 (histone acetyltransferase GCN5): reduction of function, classical genetics, enhanced expression of FET3 mRNA in the GCN5 mutant above the increase observed in wt cells treated  PMID:40087978; reduction of function, classical genetics, enhanced expression of FIT2 mRNA in the GCN5 mutant above the increase observed in wt cells treated  PMID:40087978; reduction of function, classical genetics, enhanced expression of TIS11 mRNA in the GCN5 mutant relative to wt cells treated with the iron chel PMID:40087978
- SAS2 (histone acetyltransferase): null, classical genetics, enhanced expression of FET3 mRNA in the null mutant above the increase observed in wt cells treated  PMID:40087978; null, classical genetics, enhanced expression of TIS11 mRNA in the null mutant relative to wt cells treated with the iron chel PMID:40087978
- YNG2 (histone acetyltransferase YNG2): null, classical genetics, enhanced expression of TIS11 mRNA in the null mutant relative to wt cells treated with the iron chel PMID:40087978
- SET1 (histone methyltransferase SET1): null, classical genetics, enhanced expression of FIT2 mRNA in the GCN5 mutant above the increase observed in wt cells treated  PMID:40087978
